Organism: Arabidopsis thaliana
Source: Gene Ontology annotations
Aspect: molecular function
Evidence codes: IDA direct assay

Genes annotated directly (3):
- EM1 (Stress induced protein): enables, IDA PMID:40909648
- LEA4-5 (Late Embryogenesis Abundant 4-5): enables, IDA PMID:40909648
- LEA7 (Late embryogenesis abundant protein (LEA) family protein): enables, IDA PMID:40909648

GO term: L-lactate dehydrogenase (cytochrome) activity
Catalysis of the reaction: (S)-lactate + 2 [Fe(III)cytochrome c] = 2 [Fe(II)cytochrome c] + 2 H+ + pyruvate.
Identifier: GO:0004460
Parent terms: is a oxidoreductase activity, acting on the CH-OH group of donors, cytochrome as acceptor; is a L-lactate dehydrogenase activity
